# citrate-L-glutamate ligase activity

Organism: Rattus norvegicus
Source: Gene Ontology annotations
Aspect: molecular function
Evidence codes: IBA biological aspect of ancestor; ISO sequence orthology

Catalysis of the reaction: ATP + citrate + L-glutamate = ADP + phosphate + beta-citryl-L-glutamate.

Genes annotated directly (2):
- Rimklb (ribosomal modification protein rimK-like family member B): enables, IBA; ISO
- Rimklbl1 (ribosomal modification protein rimK-like family member B like 1): enables, IBA

Identifier: GO:0072591
Parent terms: is a ligase activity, forming carbon-nitrogen bonds
